GOBP_L_GLUTAMATE_IMPORT_ACROSS_PLASMA_MEMBRANE
Homo sapiens, MSigDB 2026.2.Hs, GO biological process

L-glutamate import across plasma membrane

Exact source: GO:0098712

Members (13):
ATP1A2, SLC17A8, SLC1A1, SLC1A2, SLC1A6, ARL6IP5, PER2, SLC1A4, ITGB1, TNF, NTSR1, ARL6IP1, SLC1A3
